growth hormone receptor signaling pathway (GO:0060396)
Danio rerio, FishEnrichr library GO Biological Process GeneRIF

Set type: genes linked to the term through PubMed papers that mention both

Genes (12):
igf2b lepr ghra lepb gper1 fgf23 nmu igf2a gnrh3 lepa ghrb igf1rb
